# D-amino acid catabolic process

Organism: Caenorhabditis elegans
Source: Gene Ontology annotations
Aspect: biological process
Evidence codes: IBA biological aspect of ancestor; IEA electronic annotation; ISS sequence or structural similarity

The chemical reactions and pathways resulting in the breakdown of D-amino acids, the D-enantiomers of amino acids.

Genes annotated directly (4):
- ddo-2 (D-aspartate oxidase 2): involved in, IEA; ISS; IBA
- ddo-1 (D-aspartate oxidase 1;FAD dependent oxidoreductase domain-containing protein): involved in, IEA; ISS; IBA
- daao-1 (D-amino-acid oxidase): involved in, IEA; IBA
- ddo-3 (D-aspartate oxidase 3): involved in, IEA; ISS; IBA

Identifier: GO:0019478
Synonyms: D-amino acid breakdown; D-amino acid catabolism; D-amino acid degradation
Parent terms: is a amino acid catabolic process; is a non-proteinogenic amino acid catabolic process
